Organism: Rattus norvegicus
Source: miEAA, GO Annotations indirect mature

microRNAs (3):
- rno-miR-206-3p
- rno-miR-320-3p
- rno-miR-1-3p

microRNA set: detection of mechanical stimulus involved in sensory perception (GO:0050974)
